Organism: Homo sapiens
Source: Enrichr library Rare Diseases AutoRIF ARCHS4 Predictions
Set type: genes associated with a disease
Resource: https://amp.pharm.mssm.edu/geneshot/

Genes (200):
PRR18, TMEM151A, GJB1, CAMK2A, MAT1A, GATM, GABRD, KIF5A, LDHD, C4A, PCSK6, ATRN, MT-ND2, MTATP6P1, CTIF, SV2B, GLUD1, HAO1, SLC38A3, PLEKHB1, OGDHL, FAM168A, UNC13A, SLC25A23, TAOK2,
SREBF2, ARHGEF25, COBL, ACSM5, IPO13, ACAP3, KCNT1, DAAM2, SLC6A17, MOG, MAP1A, RAP1GAP, SYNGR1, FBXO2, MTURN, KCNJ9, SLC17A7, PHYHIP, DAB2IP, ASPNAT, GNAO1, SLC25A18, KNDC1, QDPR, ATN1,
NDRG4, SYP, NGEF, SLC22A17, HAPLN2, MYRF, TEF, MAOB, LMTK3, AGT, PKD1, PAH, CPLX1, SEPTIN5, MAP3K10, POR, SLC12A5, CNP, ANKRD24, PKP4, PACSIN1, CEND1, TOM1L2, ATP2B2, DCTN1,
ALDH1L1, ADAM11, BCL2L2, DNM1, BSN, KIF1C, TOLLIP, SPTBN4, NFE2L1, NCS1, PTGDS, DBNDD2, DYNLL2, PAQR6, KLC2, YWHAG, IGSF8, DLG4, DIRAS1, FBXL16, ERMN, PPFIA3, KCNJ4, RIMS3, ADGRB2,
PC, ALDH2, SYN2, TMT1A, SPTAN1, MAPK8IP2, BRSK1, AK5, SLCO1B1, MAG, SEPTIN4, ALDH4A1, HPR, CADM3, LYNX1, EPB41L1, STXBP1, PSD, AGPAT3, BOK, KCNH3, SEC16B, VSNL1, FAIM2, CA11,
GPR37, MEGF8, MTSS2, CLSTN3, SNAP25, SNCB, TJP2, SYN1, PNMA8B, PDZD4, RAPGEF5, GOT1, PLXNB3, CARNS1, EPHX1, PRKAR1B, SLC22A1, RP5-1187M17.10, TMEM235, CLUH, PLG, RAB6B, NCDN, MAPK8IP1, ATP6V0A1,
RAPGEF4, GPRC5B, KIF1A, SORT1, MAP4, ZC3H7B, AGAP3, CYP2C9, ABCA2, HCN2, ATP2A2, CPB2, TPPP, GABARAPL1, B3GAT1, LGI3, MAPRE3, PLEKHH1, KCNJ10, MLXIPL, ADORA1, SCN1B, STX1B, SLC1A2, FAM163B,
ITIH1, SCAMP5, PPP2R2C, CALM3, SYT7, CAMK2B, SEPTIN8, NDRG2, MT-ND5, DNAJB2, TUBB4A, THRA, CDK18, CNTNAP1, GRIN1, PCYT2, FGF1, GDI1, DNAJC6, CDC42BPB, TF, TP53INP2, APLP1, ETNPPL, CPLX2

Set: Optic atrophy 5
